# PMC7399097 F3

Organism: Homo sapiens
Source: Enrichr library PFOCR Pathways 2023
Set type: genes read from a pathway figure of a published paper
Resource: https://pfocr.wikipathways.org/

Genes (10):
- AK1 (adenylate kinase 1)
- ARID5A (AT-rich interaction domain 5A)
- DDX3X (DEAD-box helicase 3 X-linked)
- IL17RC (interleukin 17 receptor C)
- TAB2 (TGF-beta activated kinase 1 (MAP3K7) binding protein 2)
- TAB3 (TGF-beta activated kinase 1 (MAP3K7) binding protein 3)
- TRAF2 (TNF receptor associated factor 2)
- TRAF4 (TNF receptor associated factor 4)
- TRAF5 (TNF receptor associated factor 5)
- TRAF6 (TNF receptor associated factor 6)

Study: PMC7399097
